unfolded protein holdase activity
Candida tropicalis MYA-3404, Gene Ontology annotations

A protein carrier activity that binds to a protein in an unfolded state and escorts it to an acceptor molecule or to a specific location. The unfolded protein carrier prevents aggregation of the target protein while its being delivers to its final destination.

Identifier: GO:0140309
Synonyms: holdase; holdase-carrier chaperone; unfolded protein carrier activity
Parent terms: is a protein carrier activity
Aspect: molecular function
Evidence codes: IEA electronic annotation

Genes annotated directly (1):
- MSI3 (adenyl-nucleotide exchange factor): enables, IEA
